GO term: atrioventricular valve formation
Species: Xenopus tropicalis
Database: Gene Ontology annotations
Description: The developmental process pertaining to the initial formation of the atrioventricular valve from unspecified parts. This process begins with the specific processes that contribute to the appearance of the discrete structure and ends when the structural rudiment is recognizable.
Identifier: GO:0003190
Synonyms: AV valve formation
Parent terms: is a heart valve formation; part of atrioventricular valve morphogenesis
Aspect: biological process
Evidence codes: IEA electronic annotation; ISS sequence or structural similarity

Genes annotated directly (2):
- cemip2 (cell migration inducing hyaluronidase 2): acts upstream of or within, IEA
- olfm1 (olfactomedin 1): acts upstream of or within, ISS
